MP:0002199 abnormal brain commissure morphology
Mus musculus, Enrichr library MGI Mammalian Phenotype 2017

Set type: genes associated with a phenotype

Genes (25):
Usp14, Shank3, Arhgap35, Msx1, Marcks, En1, Kif1b, Dscam, Arhgap5, Nr2f1, Pax2, Mapk8ip3, Nr2e1, App, Ndst1, Sox3, Tubb3, Enah, Casp9, Ntn1, Dmrta2, Robo1, Robo3, Itpr3, Pfdn1
